# Aortic Valve Insufficiency

Organism: Homo sapiens
Source: DisGeNET, all sources
Class: Disease or Syndrome

Score 0.3 or more (11):
CCN2 LOX TGFB2 NPPB FN1 NPPA COL1A1 COL3A1 TGFB1 TIMP1 FSTL1

Score 0.1 to 0.3 (68):
IL10 MAPK1 COL1A2 CRKL FBN1 NOTCH1 TGFBR2 TLR4 ACTA2 FAS AR ARF1 ATP6V1E1 BCR BUB1 BUB1B C4A CCR1 NKX2-5 CYP19A1 ELN ESR1 FOXE3 FLNA HLA-B
IDUA IL12A SMAD3 SMAD6 MAP1B MAT2A MEFV MYH11 MYLK PRKG1 SKIC2 STAT4 TGFB3 TGFBR1 PCGF2 MFAP5 KLRC4 BUB3 TRIP13 CHST3 SKIC3 CEP57 SLC35A1 ARFGEF2 TAB2
NEDD4L PDSS1 SH2B1 ERAP1 YY1AP1 ERMARD GNPTAB EHMT1 SLC2A10 GNPTG CCNQ C12orf57 GATA5 IL23R TMTC3 UBAC2 D2HGDH IL12A-AS1

Score below 0.1, mostly text-mined (297):
AKT1, PTEN, ADRB2, KLK3, CTNNB1, GRK2, FKBP4, HSPB1, HSPB2, IGF1, PIK3CA, PIK3CB, PIK3CD, PIK3CG, PLAG1, PROS1, SGTA, STAT3, TMPRSS2, HSPB3, NPEPPS, PSAT1, NLRP6, ADRA1A, ADRA2B,
AGT, AMH, BRS3, MAPK14, EDNRA, EGR2, ERG, EZH2, GPR42, NR3C1, HIF1A, IL6, CXCL8, REN, SSTR4, TNF, TWIST1, VEGFA, LPAR2, CXCR6, ACKR3, MIR204, MIR21, SERPINA3, ADORA1,
AHR, ANK3, APEX1, ARRB2, STS, ASCL1, CCND1, DST, BRCA1, CAT, CAV1, RUNX2, CBS, CD3E, CD40, CDK1, CDK2, CDK5, CLU, CCR5, CNP, COL7A1, COL17A1, CRK, CTH,
CYBB, CYP1A2, CYP2E1, CYP17A1, DAO, ACE, DMBT1, EDN1, EGF, EGFR, EGR1, EIF4E, ELK1, SLC29A1, EPAS1, EPHA3, EPHB2, ERBB2, ESR2, ESRRA, PTK2B, FGF2, FGF8, FGF11, FGF13,
FGFR3, FKBP5, FOXC1, FOS, FOSB, GATA2, GJA1, H2BC5, HMGB1, NR4A1, FOXA1, HOXA10, HSD3B1, HSPA4, HSP90AA1, ICAM1, IDH1, IDH2, IFNG, IGF1R, IGF2, IL1A, IL13, IL18, CXCL10,
JUN, JUNB, JUND, KDR, MAS1, MAZ, MBL2, MCL1, SMCP, MDM2, MET, MME, MMP1, MMP13, MTR, MUC5AC, MYC, NCF2, NFKB1, TNFRSF11B, PDGFRB, PGR, PLA2G4A, PLCL1, PLK1,
FXYD1, PPP1R1A, PTPA, MAPK3, MAPK8, PRL, PRSS2, PXN, RNASEL, ROS1, RRAS, SARS1, CCL5, CCL11, SFRP4, SLC2A1, SOD2, SOX9, SREBF1, STAT5A, TCF7, MLX, TEAD1, TFPI, TP53,
TPT1, TTN, WFS1, AIMP2, TFPI2, CDK2AP1, AXIN2, FZD4, H2BC8, H2BC7, H2BC6, H2BC10, H2BC4, SPOP, UXT, AKR1C3, TNFSF9, TNFRSF11A, CDK5R1, NR1I2, ARHGEF7, MBD2, GRAP2, CLOCK, MDC1,
KDM4A, GREB1, SRA1, HDAC6, ENAM, ATP6AP2, NDRG1, AHSA1, PDPN, KHDRBS1, PTGES3, CCL27, JTB, TMED10, SLC38A3, PHB2, DKK1, PHF8, HEY1, BRD4, HEY2, LPAR3, PLA2G15, RNF19A, POLDIP2,
AGO2, IL17B, HPGDS, IGHV3-52, IL20, IL22, PCA3, SOST, ASCC1, COPS4, LINC00328, JPT1, TNFRSF12A, ZBTB7A, TET2, SARS2, MOCOS, AKIRIN2, QRSL1, LGR4, CAMK2N1, PBK, ACSS2, ZC4H2, MYDGF,
PMEPA1, DUSP22, CIP2A, ACE2, HRH4, LGR6, PCGEM1, IL25, PINK1, GATM, FSD1, LIN28A, PANK2, MAP1LC3B, FSD1L, MIXL1, ACCS, TIMD4, LRG1, MRGPRX3, MRGPRX4, SLCO6A1, GPR151, PDIK1L, SRARP,
SLC5A8, OXER1, GPRC6A, MRGPRX1, TMED10P1, GSTK1, MIR155, MIR19A, MIR27A, MIR17HG, VN1R17P, GPR166P, MIR429, MIR449A, NCF1, MIR2909, PRNCR1, LOC102723407, LOC102724560, LOC102724971, H3P17, H3P40

UMLS: C0003504
